# NCOR1 complex

Organism: Homo sapiens
Source: Harmonizome dataset CORUM Protein Complexes
Set type: protein complex
Association: protein-protein complex associations from curated complexes
Measurement: association by literature curation

Genes (10):
- HDAC3 (histone deacetylase 3)
- SF3A1 (splicing factor 3a subunit 1)
- TRIM28 (tripartite motif containing 28)
- SMARCC2 (SWI/SNF related BAF chromatin remodeling complex subunit C2)
- NCOR1 (nuclear receptor corepressor 1)
- SMARCC1 (SWI/SNF related BAF chromatin remodeling complex subunit C1)
- SRCAP (Snf2 related CREBBP activator protein)
- SF3B3 (splicing factor 3b subunit 3)
- SMARCA4 (SWI/SNF related BAF chromatin remodeling complex subunit ATPase 4)
- SMARCB1 (SWI/SNF related BAF chromatin remodeling complex subunit B1)

Link: http://mips.helmholtz-muenchen.de/genre/proj/corum/complexdetails.html?id=1413
